trigeminal ganglion development
Gallus gallus, Gene Ontology annotations

The process whose specific outcome is the progression of a trigeminal ganglion over time, from its formation to the mature structure.

Identifier: GO:0061551
Parent terms: is a cranial ganglion development
Child terms with annotated genes: trigeminal ganglion morphogenesis (2)
Aspect: biological process
Evidence codes: IEA electronic annotation

Genes annotated directly (2):
- NRP2 (neuropilin 2): involved in, IEA
- SIX5 (SIX homeobox 5): involved in, IEA

Further genes annotated to more specific terms (2):
- CDH2 (cadherin 2)
- CTNNA2 (catenin alpha 2)
